Organism: Homo sapiens
Source: Enrichr library CCLE Proteomics 2020
Set type: proteins with high abundance in a cell line or tissue by mass spectrometry
Resource: https://portals.broadinstitute.org/ccle

Genes (284):
CIP2A, HEATR6, PHB2, SYCE1, SENP6, LRRC17, PCNT, ZNF594, SENP5, RIMS3, MAGEB4, CCT7, TRHDE, ORAI1, ORC3, IFT122, AKIRIN1, ABCB11, GNL1, CCDC112, FBXO17, FGL2, ALKBH2, PLBD1, FAM241A,
PDS5A, VIRMA, BUD23, RELB, WDR25, HNRNPUL1, DRAP1, ZDHHC4, WDR62, VCPIP1, PKN3, TOMM5, AFG1L, POLR2B, KRR1, GPN1, CFAP418, CENPL, DPH7, PRDM8, NXF2, KPNB1, NRDE2, DLX2, ERF,
AP5B1, AP5Z1, RYK, ORC1, SFMBT1, MAP3K7, BUD31, C10orf71, SYNCRIP, TRIM63, MCUR1, IFI6, RAD52, CHLSN, IFT43, EOLA2, SMG9, INTS11, TGFB1, ELOVL2, HELB, MERTK, CEACAM7, UAP1, TDRD12,
RGS17, OPA3, LYAR, LAP3, PDCD5, TENM1, HJURP, MRS2, CCDC80, TIMM50, CGAS, UTY, NOC4L, MDN1, FRYL, ESPL1, NUDT19, PSMC1, TSPYL5, NCAPG2, HSP90AA1, ZFYVE1, TMEM67, SKA1, RARS2,
ZSCAN12, PHF19, MTO1, CC2D2A, DCAF16, UBE4B, PPM1E, NOP2, PRR3, TXLNG, TRIP12, CPSF1, DHX16, RB1CC1, PHB1, LETMD1, UBE2W, ABTB1, CASTOR2, VASH1, OCA2, XAGE1A, XPO5, PRPF8, MRFAP1,
EIF3B, TSPAN10, DNAAF5, TRAF1, SEC63, NOTCH2NLA, IMPA1, TEDC1, PAK4, NOTUM, POLR1E, GRM5, RNMT, COIL, GNPDA2, ATR, NUDCD1, ERCC6L, RMND1, SMYD4, PRIM2, NUF2, PRR11, FANCL, CLEC11A,
HMGA2, TAF1A, PDE12, AFTPH, RMDN1, ZNF507, DLC1, CCT8, IL36G, FAM9C, C2orf76, KCNQ5, PEG3, PRKDC, PRIMPOL, GUF1, MMS22L, MUC2, KLHDC4, STN1, JRK, SCNN1B, SOSTDC1, BRD10, BIRC7,
DCAF4, PRP4K, FAM186A, MKS1, ASB6, PIGL, CPNE5, AXL, MAGEA4, CCDC71L, SUPT5H, HOXB4, ALKBH1, CDO1, DICER1, CILP2, MTRF1L, RPF2, RNGTT, HMGA1, NME6, NFKB2, PRIM1, TWF1, CPSF3,
LIAS, H2AB2, KIF4B, SMCHD1, SMC4, DMGDH, INO80B, ANKLE1, ATF4, YBEY, ADAMTSL1, MED18, PSMG4, C19orf47, ANAPC4, TNFRSF1A, FANCG, SLC35G2, DPEP3, GTPBP10, ALKBH8, EMG1, EPX, THADA, ELANE,
OCIAD1, CEP57L1, TNK2, DHX38, NIP7, ADCY10, TTK, DNAJB6, RRS1, MAP2K3, COX16, MEPCE, SMURF1, SMC6, TUSC2, AOAH, BTN2A1, DGKE, ZKSCAN5, FBXO6, METTL4, PAQR3, FAAP20, STAG3, CERS5,
NDC80, TBC1D1, FANCB, TMEM242, MDC1, ABCC6, ST18, ZNF557, ADH7, CRISP3, UBE3D, ZSWIM9, MED17, EVA1B, EFTUD2, ALPK2, RAD51C, STARD3, DDX43, RIPK1, CDK19, EPG5, CTDNEP1, TTC12, KIF4A,
CELF3, PCK1, JADE2, POLR1G, CTAG1A, SLC27A6, SNED1, SLC9A7, SLC8A1

Gene set: NCIH1299 LUNG TenPx06
